TSHZ2 (teashirt zinc finger homeobox 2)
Homo sapiens, ChEA3 tissue library, brain

Content: genes co-expressed with the factor in samples of this tissue

Co-expressed genes (300):
RICTOR, DHRS9, AC104451.2, RP11-195B21.3, PCNX4, DEPDC1B, ANKRD20A7P, ZNF226, AC005014.5, PANK3, MTRFR, GMPS, MYH10, PRKAA1, PRDX3, TSLIG3A, ANO5, PPP2R5C, NELL1, TTC3, CNTN5, STMN2, BAZ2B, RP11-277P12.6, ST8SIA1,
PGM2L1, FAM228B, ANKRD36B, NIN, RBP1, SCN3A, RP11-295P9.13, ATP10B, ERC2, PCDH11Y, RP4-673D20.3, HOXB5, SULT1B1, DMD, PCDH11X, TMEM92, TNRC6B, MLLT3, CSRNP3, MEIS1, XKR4, ANKRD12, MBD5, LRRC8B, ADAMTSL3,
AC008914.1, KPNA5, KIDINS220, MAP1B, ANKRD36, PCDH15, KIAA1328, RP11-536C10.3, AL132640.1, AKAP6, MAB21L2, AP000769.1, SKAP2, PNISR, TMEM212, FSIP2, FBXO15, KIF3A, PCDHA4, NECTIN4-AS1, RBFOX2, FOXP1, RAB3B, PAK3, FGF13,
RUNX1T1, FGFR2, DAAM1, TBC1D8B, HOXA5, KMT2E, RP11-124L9.2, SLFN12L, PIK3C3, NEMF, CYP3A5, ADGRL3, SLC10A5P1, SERPINI2, AC025263.3, PCM1, VWA5B1, PGM5P2, MAML3, ANKRD36C, GSDMB, RYR3, MAS1, CLIP1, PCDH7,
ANK3, FLRT2, CRYGD, ARIH1, NAV3, MYLK3, LILRB4, NEDD4, AL596220.1, SPP2, DNAAF11, TCAF2, ODF2L, SPINK9, RP11-420K14.6, TTN, PIWIL4, ACTG1P23, THSD7A, ELAVL4, EBF4, AC006509.7, INO80, RBMS3, ONECUT2,
TMEM45A, MLLT11, SPATA6L, TENM2, PPP1R9A, MAN1A2, CCDC144A, KMT2A, RBM25, BRI3BPP1, CCDC30, ADAM32, FTO, WDPCP, CHD6, NBEA, TULP4, KYNU, ATP9B, ZFYVE9, CCDC125, WTIP, BLOC1S6, CDH12, HMGN2P41,
ANKAR, HERC1, SLIT2, BOD1L1, RGPD6, COX6CP13, HTR1F, FABP6, ZNF483, RABGAP1L, XAF1, KLRD1, PPFIA2, CCL16, KALRN, TPTEP1, NOPCHAP1, ESF1, MYCBP2, RP1-217P22.2, SYN3, IGF1R, ASB3, CTD-2160D9.1, GRK3,
LCMT2, KIF21A, PCNX2, FAR2P2, NEFM, ACOT11, NALF1, ZC3H6, IQCJ, RP11-47I22.4, GCC2, MPV17L, DCUN1D3, RAET1L, ANKRD62, CLSTN2, BCL2L2-PABPN1, APC, GPATCH2, ANKRD36BP2, LYSMD1, LRRTM4, GOLGB1, SLC14A2, NREP,
SDR16C6P, ZNF91, AC016908.1, MMD, XRN1, OTUD7B, LRRC34, PCLO, STRBP, HOXA3, SH3BP2, MAST4, AC013474.4, PHACTR1, EYA1, RP11-296O14.2, STOX2, DHFR2, DZIP3, CHST12, SLC25A16, PLEKHA5, ARID4A, TBC1D32, R3HDM2,
HACD4, F2RL3, CTNNA2, MDGA2, BMS1P2, TIGD1, CLASP1, CASP10, SLC8A1, RPAP2, EML6, ABCA6, TRAPPC3L, ACVR2B, HOXC5, FRY, NF1, ABCA9, CHRM3, HTN3, UGGT2, SLC4A8, LCOR, CCDC144BP, GK5,
SCAND2P, HOOK3, FAM241A, ZC2HC1A, RP11-494K3.2, DCC, CLN5, FBXL20, CFAP54, RUFY2, AHI1, ONECUT3, FRK, ZBTB37, CNTNAP3B, SDCCAG8, ANKRD20A1, DNMT3A, ELAVL2, PHACTR3, MROH7, ISL1, GLRA2, NEDD4L, SCN3B,
MAP6, CSMD3, CACNG8, SHANK2, TPH2, GDAP1, CFAP69, ATXN3, POU2F2, KLF8, RNPC3, SYCP2, SLIT3, AKIRIN1P1, ZNF785, PEAK1, NRXN1, ZNF385D, CEP350, POU5F2, DST, NRG3, DOP1A, CCDC88A, DNAH14
